UV sensitive photoreceptor cell
Danio rerio, ZFIN single-gene phenotypes, by affected structure or process

Identifier: ZFA:0009221
Synonyms: UV sensitive photoreceptor cells
Parent terms: is a photoreceptor cell
Aspect: zebrafish anatomy

Genes whose perturbation gives this phenotype (7):
- gdf6a (growth differentiation factor 6a): (decreased amount) gdf6a<s327/s327> ZDB-PUB-181230-11; (cone photoreceptor outer segment mislocalised) gdf6a<s327/s327>; kj9Tg ZDB-PUB-200422-127; (cone photoreceptor outer segment decreased area) gdf6a<s327/s327>; kj9Tg ZDB-PUB-200422-127; 2 more
- lca5 (lebercilin LCA5): (cone photoreceptor outer segment degenerate) lca5<zf3156/zf3156> ZDB-PUB-190729-7; (cone photoreceptor outer segment decreased length) lca5<zf3156/zf3156> ZDB-PUB-190729-7
- napbb (N-ethylmaleimide-sensitive factor attachment protein, beta b): (decreased amount) napbb<rw76b/rw76b> ZDB-PUB-130708-49
- pde6c (phosphodiesterase 6C, cGMP-specific, cone, alpha prime): (decreased amount) pde6c<rw76a/rw76a> ZDB-PUB-081001-18
- samd7 (sterile alpha motif domain containing 7): (increased amount) samd7<stl888/stl888>; q22Tg/q22Tg ZDB-PUB-241114-33; (increased amount) samd7<stl888/stl888>; kj9Tg/kj9Tg; q22Tg/q22Tg ZDB-PUB-241114-33
- tbx2b (T-box transcription factor 2b): (decreased amount) tbx2b<p25bbtl/p25bbtl> ZDB-PUB-160409-2; (cone telodendria branched) tbx2b<p25bbtl/p25bbtl>; kj9Tg ZDB-PUB-171113-4; (cone telodendria morphology) tbx2b<p25bbtl/p25bbtl>; kj9Tg ZDB-PUB-171113-4; 8 more
- thrb (thyroid hormone receptor beta): (increased amount) WT + MO2-thrb ZDB-PUB-181230-11; (increased amount) kj9Tg; mi2007Tg + MO2-thrb ZDB-PUB-140517-7
